transcription initiation at RNA polymerase III promoter
Gallus gallus, Gene Ontology annotations

A transcription initiation process that takes place at a RNA polymerase III gene promoter. Transfer RNAs (tRNA) genes, as well as some other non-coding RNAs, are transcribed by RNA polymerase III.

Identifier: GO:0006384
Synonyms: transcription initiation from Pol III promoter; transcription initiation from RNA polymerase III promoter
Parent terms: is a DNA-templated transcription initiation; part of transcription by RNA polymerase III
Child terms with annotated genes: RNA polymerase III preinitiation complex assembly (1)
Aspect: biological process
Evidence codes: IBA biological aspect of ancestor; IEA electronic annotation

Genes annotated directly (4):
- GTF3C3 (general transcription factor IIIC subunit 3): involved in, IBA; IEA
- GTF3C5 (general transcription factor IIIC subunit 5): involved in, IEA; IBA
- GTF3C2 (general transcription factor IIIC subunit 2): involved in, IBA; IEA
- GTF3C1 (general transcription factor IIIC subunit 1): involved in, IEA; IBA

Genes annotated directly: involved in, IEA (13):
- POLR2F (RNA polymerase II subunit F)
- POLR3B (RNA polymerase III subunit B)
- POLR2L (RNA polymerase II subunit L)
- GTF3C6 (general transcription factor IIIC subunit 6)
- POLR2E (RNA polymerase II subunit E)
- SNAPC5 (small nuclear RNA activating complex polypeptide 5)
- LOC121111906 (general transcription factor 3C polypeptide 4)
- POLR3E (RNA polymerase III subunit E)
- CRCP (CGRP receptor component)
- POLR3A (RNA polymerase III subunit A)
- POLR3F (RNA polymerase III subunit F)
- POLR1C (RNA polymerase I subunit C)
- POLR1D (RNA polymerase I subunit D)

Further genes annotated to more specific terms (1):
- BDP1 (B double prime 1, subunit of RNA polymerase III transcription initiation factor IIIB)
